# Tumor Predisposition Syndrome 1

Organism: Homo sapiens
Source: Rat Genome Database disease ontology annotations
Evidence codes: IAGP association of genotype and phenotype

This is a condition in which individuals carrying heterozygous BAP1 mutations are at high-risk for the development of a variety of tumors.

Genes annotated directly (1):
- BAP1 (BRCA1 associated deubiquitinase 1): IAGP from ClinVar; IAGP from OMIM; IAGP from ClinVar PMID:16199547; 7 more

Identifier: DOID:9002089
Synonyms: BAP1 Cancer Syndrome; BAP1-RELATED TUMOR PREDISPOSITION SYNDROME; BAP1 TUMOR PREDISPOSITION SYNDROME
Parent terms: is a Tumor Predisposition Syndrome
